GO term: tRNA nucleoside ribose methylation
Species: Saccharomyces cerevisiae S288C
Database: Gene Ontology annotations
Description: The process that results in the modification of the sugar of a nucleoside in tRNA at the 2'O position.
Identifier: GO:0002128
Parent terms: is a tRNA methylation
Child terms with annotated genes: wobble position ribose methylation (3)
Aspect: biological process
Evidence codes: IBA biological aspect of ancestor; IDA direct assay; IEA electronic annotation; IMP mutant phenotype

Genes annotated directly (6):
- RTT10 (tRNA (34-2'-O)-methyltransferase regulator RTT10): involved in, IDA PMID:31586407
- TRM13 (tRNA:m4X modification enzyme): involved in, IMP PMID:32053677
- TRM3 (tRNA (guanosine(18)-2'-O)-methyltransferase): involved in, IMP (part of cellular response to oxidative stress) PMID:32053677
- TRM44 (tRNA (uracil) methyltransferase): involved in, IMP PMID:32053677
- TRM7 (tRNA methyltransferase TRM7): involved in, IDA PMID:11927565; IDA PMID:31586407; IEA
- TRM732 (tRNA methylation protein TRM732): involved in, IMP PMID:35559166; IBA
